Experiment (factor, cell type, genome): CEBPB H1HESC HG19
Species: Homo sapiens
Database: ChEA3, ENCODE ChIP-seq library
Content: genes bound by the factor in one ENCODE ChIP-seq experiment

Putative targets (1837):
AAAS, AASDH, AASS, ABCA11P, ABCA17P, ABCA5, ABCC3, ABCF2, ABHD10, ABHD3, ABHD8, ABR, ACAD9, ACADL, ACADSB, ACADVL, ACBD5, ACKR3, ACOT13, ACOX3, ACP1, ACP2, ACTN3, ACTRT3, ADAM22,
ADAM28, ADAM9, ADAMTS1, ADARB2, ADAT1, ADAT2, ADCK5, ADD3, ADI1, ADPGK, ADPRS, ADRB2, AFG2B, AFMID, AGK, AGMAT, AHCYL2, AIFM2, AKR1A1, AKR1B15, ALAS1, ALCAM, ALDH18A1, ALDH2, ALDH3A2,
ALDH7A1, ALDOA, ALG1, ALG10, ALG10B, ALG13, ALG5, ALG9, ALKBH3, ALKBH5, ALS2, AMACR, AMIGO3, AMOTL2, AMZ2P1, ANAPC10, ANAPC16, ANGEL2, ANK2, ANKRD2, ANKRD22, ANKRD26, ANKRD31, ANKRD34A, ANKRD40,
ANKRD45, ANO3, ANP32B, AP1S3, AP2B1, AP3B1, AP3B2, APBB2, APC, APEH, APH1A, API5, APLF, APOL6, APOLD1, APOOL, APP, APPBP2, ARAP1, ARB2A, ARCN1, AREL1, ARFGAP2, ARFGEF2, ARG2,
ARHGAP24, ARL15, ARL3, ARL5B, ARMC10, ARMC6, ARPC1A, ARSI, ASB3, ASCC3, ASF1A, ASL, ASTE1, ASTL, ATE1, ATF6, ATG16L1, ATG2B, ATL3, ATP1A1, ATP1A1-AS1, ATP23, ATP5F1C, ATP5MC3, ATP5ME,
ATP5PO, ATP6V0A1, ATP6V0B, ATP6V0E1, ATP6V1B2, ATPAF1, ATR, ATRIP, ATRN, ATXN1L, ATXN7L2, AURKAIP1, AURKB, AZI2, AZIN1, B4GALT3, BACH2, BAD, BATF2, BBOX1, BBS1, BBS10, BBS2, BBS4, BBS7,
BCAS4, BCAT2, BCL2L13, BCL6, BCLAF1, BCRP2, BDH2, BDKRB2, BDNF-AS, BECN1, BEX2, BHLHE41, BIN3, BIRC2, BLMH, BMS1P4, BNIP1, BOLL, BRAT1, BRCA2, BRF2, BRIX1, BRMS1L, BTF3, BUB1,
BUD13, BUD23, C1GALT1C1, C1RL, C2CD4A, CA12, CA8, CACYBP, CADPS, CAGE1, CALB2, CALCRL, CALHM5, CALM1, CALM2, CAMK1, CAMK4, CAPN1, CAPNS1, CARS1, CARTPT, CASC3, CASP8AP2, CASP9, CAST,
CASZ1, CATSPERD, CAV1, CBX8, CC2D1B, CCAR1, CCBE1, CCDC102B, CCDC121, CCDC13, CCDC134, CCDC150, CCDC152, CCDC167, CCDC169, CCDC169-SOHLH2, CCDC47, CCDC57, CCDC6, CCDC71, CCDC8, CCDC82, CCDC87, CCDC88A, CCDC90B,
CCNB1IP1, CCNB2, CCNC, CCND1, CCT4, CCT5, CCT6A, CCT6B, CCT7, CD274, CD55, CD68, CDADC1, CDC123, CDC20B, CDC42SE2, CDC73, CDCA2, CDCP2, CDH10, CDK5RAP1, CDKAL1, CDKN2AIP, CDNF, CDS2,
CEBPZ, CENPL, CENPO, CEP120, CEP126, CEP135, CEP68, CEP89, CES1, CES3, CETN2, CFAP100, CFAP144, CFAP58, CFLAR, CGGBP1, CHCHD1, CHCHD4, CHCHD5, CHD1L, CHD8, CHD9, CHDH, CHGB, CHMP1B,
CHMP2B, CHMP6, CHRNB2, CHSY1, CHTOP, CIAO3, CIB2, CINP, CIRSR, CKMT2, CLCN3, CLCN7, CLDN6, CLDN9, CLEC1A, CLK1, CLMP, CLNS1A, CLOCK, CLPB, CLPP, CLTB, CNN1, CNOT10, CNOT2,
CNP, CNTN4, CNTROB, COG7, COIL, COL13A1, COL6A4P1, COLGALT2, COMMD1, COMMD2, COMMD8, COMTD1, COPB1, COPS2, COQ2, COQ5, COQ8B, CORO1B, COX8A, CPEB3, CPNE5, CPSF6, CPVL, CRADD, CRBN,
CREBZF, CREG1, CREM, CRLF3, CRNDE, CSPP1, CSRNP2, CTAGE7P, CTBP2, CTDSPL2, CTF1, CTSL, CTTNBP2NL, CUEDC1, CUEDC2, CUL4A, CUL4B, CWC15, CWC25, CWF19L1, CXCL17, CXCL2, CXXC4, CYB561D1, CYB5D2,
CYCSP52, CYP27B1, CYP2U1, CYP4V2, CYRIB, DAAM1, DAB1, DAB2, DAD1, DAGLB, DARS2, DBF4, DBF4B, DBI, DCAF10, DCK, DCLRE1B, DCP1A, DCPS, DCUN1D5, DDR2, DDRGK1, DDX27, DDX41, DDX47,
DDX51, DDX55, DDX59, DEF6, DEFB1, DEPDC1B, DEPDC7, DESI1, DGCR6, DGUOK, DHDH, DHRS12, DHRS13, DHX34, DIRC3, DLEU2, DLG1, DLX1, DLX5, DMAC2, DMAP1, DNAAF11, DNAAF2, DNAAF5, DNAH6,
DNAJB2, DNAJC14, DNAJC19, DNAJC2, DNAJC27, DNAJC27-AS1, DNAJC5, DNAL1, DNASE1L3, DNM1, DNM1L, DNMT3A, DNTTIP1, DOHH, DOLK, DPH6, DPH7, DPP3, DPP4, DPY19L1, DRC3, DRC8, DRG2, DSCC1, DSG3,
DTD1, DUS2, DUS4L, DUSP1, DXO, DYNC2LI1, DYNLT3, DYRK1B, DZIP1L, DZIP3, E2F8, E4F1, EAF2, EARS2, ECD, ECH1, ECHDC2, ECI1, ECSIT, EDC4, EDEM2, EEF1B2, EFCAB10, EFCAB7, EFHD1,
EFNB1, EGR4, EID1, EID2, EID3, EIF2B4, EIF2D, EIF2S2, EIF3D, EIF3G, EIF3L, EIF3M, EIF4A2, EIF4E2, ELAVL4, ELOVL5, EMC2, EMC9, EMG1, ENDOD1, ENPP2, EPB41L5, EPHA3, EPHB1, EPM2A,
ERCC3, ERCC5, ERCC6, ERCC6L, ERCC6L2-AS1, EREG, ERLEC1, ERLIN2, ESCO1, ESD, ESPNP, ESYT2, ETF1, ETFDH, ETV1, EXD2, EXD3, EXOC6B, EXOC8, EXOSC1, EXOSC10, EXOSC3, EXOSC4, EXOSC9, EXT1,
EZR, F7, FADS1, FAF1, FAHD1, FAM120AOS, FAM131A, FAM149B1, FAM162A, FAM167A, FAM171B, FAM225A, FAM3C, FAM47E-STBD1, FANCD2, FANCE, FANCL, FARSA, FAS, FASTKD3, FASTKD5, FAU, FBL, FBXL13, FBXO22,
FBXO28, FBXO34, FBXO38, FBXO46, FBXO7, FBXW8, FCF1, FEM1B, FEM1C, FGD4, FGF12, FGF23, FGF9, FGGY, FIBIN, FITM2, FKBP4, FLRT3, FLVCR1, FMNL2, FMO6P, FOXB1, FOXL2, FOXRED2, FRS2,
FRZB, FSTL5, FUCA1, FUS, FUT1, FYCO1, FYN, FYTTD1, G6PC3, GABPB1-IT1, GABPB2, GABRA4, GAK, GALK2, GALNT14, GALNT3, GALNT4, GALR2, GAR1, GAS2L3, GATC, GBE1, GCC1, GCC2, GCLC,
GCN1, GDAP1, GEM, GEMIN5, GEMIN7, GEMIN8P4, GFM1, GGA1, GGACT, GGCX, GHITM, GIN1, GINS1, GLB1L, GLIPR1, GLMN, GLRA3, GLUL, GM2A, GMFB, GNAI3, GNAL, GNB1L, GNL3, GNPAT,
GOLGA4, GOLGA7B, GOLPH3, GOLT1B, GOT1, GOT2, GPAM, GPATCH11, GPATCH8, GPC6, GPCPD1, GPHA2, GPR160, GPR180, GPR37L1, GPRIN2, GPX1, GPX8, GRAMD1C, GSPT2, GSTCD, GSTP1, GTF2A2, GTF2H1, GTF3C6,
GTPBP10, GTPBP4, GUCY1A1, GUF1, GUK1, GUSB, GUSBP11, GYG1, H2AX, H3C6, H4C1, H4C4, HAGH, HAPLN4, HAS2-AS1, HAT1, HAUS5, HBS1L, HCFC1R1, HCFC2, HDAC11, HDHD5-AS1, HDLBP, HEATR5B, HEBP2,
HEMK1, HEPHL1, HERPUD2, HEXIM2, HEY2, HIBCH, HIC1, HIGD2B, HILPDA, HINT3, HIPK1, HIVEP2, HLCS, HM13, HMBS, HMG20A, HMGXB3, HMOX1, HMX2, HNRNPH3, HNRNPUL1, HORMAD2, HOXB13, HOXD11, HPCAL4,
HPSE2, HRK, HS1BP3, HSD17B11, HSD17B14, HSD17B7P2, HSD3B7, HSF2BP, HSP90AB1, HSPA13, HSPA9, HSPE1, HSPE1-MOB4, HTR1E, HTR7P1, HUS1, HYAL3, IARS1, ICA1, ID1, IDS, IER2, IER3, IER3IP1, IFITM2,
IFITM3, IFT172, IFT38, IFT57, IFT70A, IFT70B, IFT81, IGHMBP2, IKZF5, IL10RA, IL11RA, IL12RB2, IL20RB, IL6R, IMMT, IMPDH2, INCENP, ING3, INKA2, INPP5B, INTS12, IPO4, IPPK, IQCB1, IQCC,
IRAG1-AS1, IRAK3, IRAK4, IRX4, ISG20, ISOC2, ITGA5, ITGAV, ITGB3BP, ITSN1, JADE1, JADE2, JAK2, JAKMIP2, JDP2, JMJD1C, JMJD4, JUN, JUND, KANK4, KAT5, KATNIP, KBTBD3, KBTBD7, KCND2,
KCNJ6, KCNN3, KCTD14, KCTD16, KCTD20, KCTD3, KCTD5, KDM3B, KIAA0319, KIAA0753, KIAA1328, KIF18A, KIF20B, KIF2A, KIF9, KIFBP, KIN, KITLG, KLF10, KLHDC3, KLHL12, KLHL18, KLHL24, KLHL7, KLLN,
KPNA6, KRT17, L1TD1, LAD1, LAMP1, LAMP2, LAPTM4A, LARP1B, LARS1, LCLAT1, LDLR, LEF1, LENG1, LEP, LGI1, LGMN, LHFPL5, LHX2, LIAS, LIG4, LIN7C, LINC00254, LINC00265, LINC00336, LINC00526,
LINC02393, LINS1, LIPT2, LLPH, LMLN, LOH12CR2, LONP2, LOX, LRATD2, LRCH4, LRRC1, LRRC27, LRRC36, LRRC4C, LRRC59, LRRCC1, LRRTM1, LSG1, LTBR, LTO1, LTV1, LUC7L3, LUZP2, LYPD3, LYPLA1,
LZTFL1, M6PR, MACROD1, MAD2L1BP, MAEA, MAFF, MAGOH, MAGT1, MAK, MALL, MAN2C1, MANBAL, MAP1B, MAP1LC3B, MAP3K1, MAP3K13, MAP4, MAP4K5, MAPK1IP1L, MAPK8IP3, MAPKBP1, MAPT, MARCHF3, MARCHF5, MARS1,
MARVELD2, MATCAP1, MBD1, MBD2, MBD6, MBIP, MBLAC2, MBTPS2, MCM7, MCM8, MCRS1, MCTS1, MDM4, MED17, MED20, MED28, MED30, MED4, MED7, MEF2A, MEGF9, MESD, METTL1, METTL13, METTL15,
METTL2A, METTL2B, METTL9, MFN1, MFSD8, MICU2, MIEF1, MIEN1, MIF, MINDY1, MIPEP, MIR100HG, MIR124-3, MIR137, MIR1538, MIR22, MIR2277, MIR3129, MIR3175, MIR3178, MIR320A, MIR330, MIR3651, MIR3928, MIR4482,
MIR4522, MIR592, MIR639, MIRLET7I, MIX23, MKKS, MKNK1, MKRN2, MLF1, MLH1, MMAA, MMAB, MNAT1, MNMIP1, MOB3B, MOGAT1, MOGS, MOK, MON1B, MORF4L2, MOSPD2, MOSPD3, MPV17, MPZL3, MRPL17,
MRPL20, MRPL21, MRPL22, MRPL3, MRPL33, MRPL38, MRPL39, MRPL40, MRPL44, MRPL45, MRPL45P2, MRPL49, MRPL54, MRPS17, MRPS2, MRPS21, MRPS30, MRPS31, MRPS33, MRPS5, MRPS9, MRS2, MST1P2, MTARC1, MTERF1,
MTERF4, MTF2, MTG2, MTHFD2, MTHFD2L, MTHFSD, MTMR10, MTMR4, MTMR6, MTNR1A, MTO1, MTX3, MXD3, MYBPHL, MYEF2, MYOCD, N4BP2, NAA16, NAA20, NAA30, NAA50, NADK2, NADSYN1, NANP, NAP1L6P,
NAPG, NARS1, NAT10, NAT14, NAT9, NBR2, NCAM1, NCAPH2, NCBP2, NCSTN, NDEL1, NDOR1, NDST3, NDUFA11, NDUFA12, NDUFA13, NDUFA6, NDUFA8, NDUFA9, NDUFB6, NDUFB7, NDUFS1, NDUFS5, NEAT1, NECAP1,
NEK10, NEK11, NEK5, NELFB, NEMP1, NEXN, NFAT5, NFE2, NFE2L2, NFIA, NFKBIB, NFU1, NFX1, NFYB, NHP2, NIF3L1, NIPA2, NIPBL, NIPSNAP2, NIT1, NKAP, NKX2-3, NLE1, NLGN4X, NLRX1,
NMRK2, NOAZFP, NOC3L, NOC4L, NOL10, NOL9, NOLC1, NOM1, NOP14, NPL, NPY1R, NQO1, NR1H2, NR2C1, NR4A3, NRDC, NRF1, NRP2, NSMCE2, NSMCE3, NSRP1, NSUN6, NT5DC3, NTHL1, NUAK2,
NUBPL, NUDT16L2P, NUDT17, NUDT21, NUP107, NUP188, NUP43, NUP58, NUP93, NUP98, NXF1, OAS3, OAT, OBI1, ODF2, OLIG2, OPA1, OPCML, OPN5, ORAI3, ORC5, OSGIN2, OSMR, OST4, OTUD7B,
OVCA2, OXCT1, OXNAD1, P4HA1, P4HTM, PABIR1, PAF1, PALM3, PAMR1, PAPSS1, PAQR3, PARL, PARN, PBK, PCCA, PCDH7, PCDHA12, PCDHB13, PCDHB5, PCDHGA10, PCID2, PCLO, PCM1, PCSK5, PCYT1A,
PDCD2, PDCL, PDCL3, PDE4A, PDGFRA, PDGFRL, PDIA4, PDP2, PDZD9, PEF1, PER1, PEX11A, PEX11B, PEX14, PEX3, PEX5L, PEX7, PFAS, PFDN2, PGBD1, PGD, PGS1, PHB2, PHC3, PHF12,
PHF21A, PHGDH, PHIP, PHKB, PHOSPHO1, PHTF2, PI4KA, PICK1, PIGC, PIGG, PIGK, PIP5K1A, PIP5K1B, PIPOX, PITRM1, PJVK, PKN2, PKNOX1, PLAA, PLCL1, PLEKHA8, PLEKHG5, PLEKHM3, PLK4, PLPP3,
PLPP6, PLRG1, PLS1, PLXNA2, PLXNB3, PMPCB, PNKD, PNKP, PNN, PNP, POC5, POLB, POLDIP2, POLE3, POLR1F, POLR1G, POLR1H, POLR2B, POLR2C, POLR2J3, POLR2M, POLR3B, POLR3D, POLR3GL, POP7,
POR, PPHLN1, PPIG, PPIL4, PPM1G, PPOX, PPP1R14A, PPP1R15B, PPP2CA, PPP5C, PPP6C, PQBP1, PRELID2, PRICKLE2, PRKAB1, PRKAB2, PRKCSH, PRKN, PRKRIP1, PRMT1, PRMT3, PRMT9, PRNP, PRPF18, PRPF19,
PRPF40B, PRPF8, PRPS1, PRR14L, PRUNE1, PRXL2A, PSENEN, PSMA3-AS1, PSMA4, PSMB1, PSMB5, PSMC3IP, PTEN, PTGFRN, PTGS2, PTP4A1, PTPRN, PTPRO, PTRH1, PTRHD1, PUF60, PUM1, PUS1, PUS10, PUS7L,
PYCR2, PYGL, PYM1, QTRT2, RAB11FIP2, RAB14, RAB21, RAB36, RAB39B, RAB3A, RAB7A, RABIF, RACGAP1, RAD1, RAD23A, RAD50, RAD51D, RANBP6, RANGAP1, RANGRF, RARB, RBL1, RBL2, RBM22, RBM23,
RBM28, RBM44, RBP4, RBSN, RCC2, RDH11, RECQL5, REL, REPIN1, RERG, RETREG3, REV3L, REXO4, RFC1, RFC3, RFK, RFWD3, RFX4, RFXANK, RGL1, RGS16, RGS2, RHEB, RHOB, RHPN1,
RILPL2, RIOK3, RIPK4, RIT1, RLIM, RMST, RNASET2, RND1, RNF123, RNF126, RNF130, RNF138, RNF141, RNF146, RNF185, RNF216P1, RNF39, RNF41, RNF6, RNF8, RNGTT, RNU11, RPAP2, RPF1, RPL13A,
RPL13AP5, RPL23, RPL24, RPL29, RPL3, RPL31, RPL34, RPL36, RPL37, RPL38, RPL9, RPLP0, RPLP2, RPN1, RPP14, RPRD1A, RPS19, RPS20, RPS24, RPS27, RPS3, RPS4X, RPS5, RPS6KB2, RPS6KC1,
RRAS, RRP1B, RRP8, RSAD1, RSBN1, RSL1D1, RSPO2, RTKN2, RTTN, RWDD3, S100A11, S100A13, S100A9, S100PBP, SAAL1, SACK1A, SAMD12-AS1, SAMM50, SAP30, SAP30BP, SAR1B, SASS6, SAT2, SCAF11, SCAF8,
SCAND3, SCARNA2, SCFD1, SCLT1, SCO1, SCRN2, SCRN3, SDAD1, SDF2, SDF4, SDHAF1, SDHAF2, SDHB, SDHC, SDR39U1, SEC13, SEC16A, SEC23IP, SEC24D, SEC61G, SECISBP2L, SEL1L2, SELENOK, SEM1, SEPTIN10,
SERP1, SERPINB8, SERPINF1, SERPINH1, SERTM1, SF3A3, SFR1, SFXN5, SGO2, SGSM3, SH3GL2, SH3GLB1, SHF, SHTN1, SIRT6, SIVA1, SIX5, SKOR1, SLC12A5, SLC12A7, SLC15A2, SLC22A17, SLC23A1, SLC25A48, SLC25A51,
SLC2A1, SLC30A5, SLC30A9, SLC35A3, SLC35A5, SLC35B2, SLC35F2, SLC36A1, SLC37A2, SLC38A12, SLC38A6, SLC38A7, SLC39A6, SLC45A4, SLC60A2, SLC6A12, SLC6A9, SLC9A8, SLC9B1, SLFN12, SMARCA5, SMARCC1, SMARCD2, SMC5, SMCR8,
SMG8, SMU1, SMYD3, SNAI2, SNAPC2, SNAPC5, SNF8, SNHG1, SNHG12, SNHG7, SNORA84, SNRNP70, SNRPB, SNRPD1, SNRPD2, SNRPG, SNX13, SNX17, SNX5, SOCS2, SOCS4, SOX12, SOX14, SP2, SPA17,
SPAG1, SPAG6, SPARC, SPECC1, SPG11, SPICE1, SPOCK2, SPP1, SPTY2D1, SRFBP1, SRRM1, SRRM2, SRRM3, SRSF2, SRSF7, STAM2, STAR, STC1, STEAP1, STEAP2, STEAP4, STK16, STK38, STK4, STMN2,
STOM, STRIP1, STUB1, STX18-AS1, STXBP2, STYK1, SUCLG1, SUCLG2, SUGP2, SUGT1, SULT1E1, SULT2A1, SUMO1P1, SUMO2, SUPT6H, SV2A, SVOP, SWT1, SYBU, SYNDIG1, SYNGR4, SYNPO2, SYNRG, SYP, SYTL1,
TAB1, TAC1, TACO1, TADA1, TAF1C, TAF2, TAF9B, TAGLN, TAMM41, TATDN2, TBC1D15, TBC1D19, TBC1D22A, TBC1D22B, TBCB, TBCE, TBL1X, TBP, TBPL2, TCEANC, TCEANC2, TCF12, TCHP, TCN1, TCTA,
TCTN1, TCTN3, TDRG1, TEAD1, TECPR2, TECR, TEKT1, TENT5B, TERF1, TERF2, TEX10, TFCP2, TFIP11, TGS1, THAP1, THOC1, THUMPD1, THYN1, TIGD4, TIMCC, TIMM10B, TIMM13, TIMMDC1, TIPARP, TIPARP-AS1,
TM9SF4, TMA7, TMBIM1, TMCO6, TMEM106B, TMEM106C, TMEM126A, TMEM128, TMEM147, TMEM14C, TMEM154, TMEM161B, TMEM167A, TMEM184C, TMEM198, TMEM198B, TMEM203, TMEM215, TMEM216, TMEM25, TMEM39A, TMEM41A, TMEM41B, TMEM43, TMEM53,
TMEM62, TMEM9, TMEM94, TMEM9B, TMPRSS13, TMX1, TMX3, TNFRSF10A, TNFRSF10B, TNFRSF1A, TNFSF13B, TNKS2, TNPO3, TOMM22, TOMM5, TOP1, TOPBP1, TOPORS, TP53I3, TP53INP1, TPD52L2, TPK1, TPST1, TRA2B, TRAF6,
TRAIP, TRAPPC4, TREM2, TRIAP1, TRIB1, TRIM37, TRIM5, TRIM56, TRIP4, TRIP6, TRMT1, TRMT11, TRMT1L, TRMT5, TRMT6, TRNT1, TRPS1, TRRAP, TRUB1, TSC1, TSEN15, TSEN2, TSFM, TSHR, TSHZ2,
TSLIG3B, TSPAN4, TSTD2, TTC17, TTC23L, TTC28-AS1, TTC31, TTC32, TTC9B, TTI1, TTK, TTLL1, TTLL6, TUBA1A, TUBA1C, TUBB2B, TUBG1, TUT1, TUT7, TVP23B, TWIST2, TXNDC16, TXNDC17, TXNL1, U2AF1L4,
U2SURP, UACA, UBA2, UBAP1, UBASH3B, UBB, UBE2A, UBE2B, UBE2J1, UBE2S, UBE3D, UBE4A, UBLCP1, UBOX5, UBR4, UBR5, UBTF, UBXN2B, UFL1, UGP2, ULK2, ULK4, UNKL, UQCRB, UQCRC1,
UROS, USP15, USP19, USP2, USP20, USP22, USP3, USP30, USP35, USPL1, UTP14A, VAT1, VDAC2, VGLL4, VMA12, VMP1, VPS13B, VPS33B, VPS36, VPS45, VPS4A, VPS4B, VTA1, VTI1B, VTN,
VTRNA1-1, VTRNA1-3, VTRNA2-1, WARS2, WASF1, WASHC3, WASHC5, WBP2, WDFY1, WDFY3-AS2, WDR11, WDR24, WDR31, WDR35, WDR37, WDR41, WDR6, WDR64, WDR76, WDR89, WDR90, WDR93, WFDC3, WRNIP1, WSB1,
WSCD2, XRCC1, XRCC4, XRCC5, XYLB, YBEY, YDJC, YIPF2, YIPF5, YJU2B, YKT6, YTHDC2, YTHDF2, YWHAE, YY1, ZBBX, ZBTB11, ZBTB16, ZBTB25, ZBTB5, ZBTB6, ZC3H3, ZC3H4, ZC3H7B, ZC3HAV1,
ZC3HC1, ZCCHC4, ZCCHC8, ZCCHC9, ZCRB1, ZDHHC4, ZEB1-AS1, ZER1, ZFAS1, ZIC3, ZKSCAN2, ZKSCAN5, ZKSCAN7, ZMAT4, ZMPSTE24, ZMYM5, ZMYND10, ZNF121, ZNF132, ZNF18, ZNF181, ZNF204P, ZNF205, ZNF221, ZNF23,
ZNF251, ZNF266, ZNF271P, ZNF276, ZNF324, ZNF324B, ZNF341, ZNF394, ZNF398, ZNF425, ZNF428, ZNF45, ZNF471, ZNF500, ZNF501, ZNF506, ZNF513, ZNF527, ZNF546, ZNF548, ZNF549, ZNF559-ZNF177, ZNF566, ZNF568, ZNF57,
ZNF574, ZNF575, ZNF576, ZNF581, ZNF583, ZNF585B, ZNF593, ZNF620, ZNF621, ZNF641, ZNF669, ZNF670, ZNF670-ZNF695, ZNF671, ZNF697, ZNF709, ZNF71, ZNF711, ZNF746, ZNF749, ZNF764, ZNF766, ZNF767P, ZNF784, ZNF799,
ZNF805, ZNF816, ZNF816-ZNF321P, ZNF829, ZNF830, ZNF878, ZNF879, ZNF92, ZSCAN22, ZSCAN26, ZSCAN30, ZSWIM7
